Set: Copper homeostasis
Species: Homo sapiens
Database: Harmonizome dataset WikiPathways Pathways 2024
Link: https://www.wikipathways.org/pathways/WP3286.html
Set type: pathway
Association: protein-pathway associations from curated pathways
Measurement: association by literature curation

Genes (51):
- MT1X (metallothionein 1X)
- MTF1 (metal regulatory transcription factor 1)
- SCO1 (synthesis of cytochrome C oxidase 1)
- PRNP (prion protein (Kanno blood group))
- BACE1 (beta-secretase 1)
- TP53 (tumor protein p53)
- PIK3CA (phosphatidylinositol-4,5-bisphosphate 3-kinase catalytic subunit alpha)
- CCS (copper chaperone for superoxide dismutase)
- SLC31A2 (solute carrier family 31 member 2)
- SLC11A2 (solute carrier family 11 member 2)
- ADAM10 (ADAM metallopeptidase domain 10)
- JUN (Jun proto-oncogene, AP-1 transcription factor subunit)
- ATOX1 (antioxidant 1 copper chaperone)
- ADAM17 (ADAM metallopeptidase domain 17)
- COX11 (cytochrome c oxidase copper chaperone COX11)
- COX17 (cytochrome c oxidase copper chaperone COX17)
- FOXO3 (forkhead box O3)
- MT1A (metallothionein 1A)
- MT1F (metallothionein 1F)
- MTF2 (metal response element binding transcription factor 2)
- MT4 (metallothionein 4)
- CASP3 (caspase 3)
- GSK3B (glycogen synthase kinase 3 beta)
- SOD3 (superoxide dismutase 3)
- MT1B (metallothionein 1B)
- MT3 (metallothionein 3)
- MDM2 (MDM2 proto-oncogene)
- XAF1 (XIAP associated factor 1)
- CCND1 (cyclin D1)
- FOXO1 (forkhead box O1)
- STEAP1 (STEAP family member 1)
- ATP7A (ATPase copper transporting alpha)
- PTEN (phosphatase and tensin homolog)
- AKT1 (AKT serine/threonine kinase 1)
- SOD1 (superoxide dismutase 1)
- MT1H (metallothionein 1H)
- COMMD1 (copper metabolism domain containing 1)
- APP (amyloid beta precursor protein)
- STEAP2 (STEAP2 metalloreductase)
- XIAP (X-linked inhibitor of apoptosis)
- MT2A (metallothionein 2A)
- MAPT (microtubule associated protein tau)
- MT1E (metallothionein 1E)
- SP1 (Sp1 transcription factor)
- STEAP3 (STEAP3 metalloreductase)
- MT1G (metallothionein 1G)
- ATP7B (ATPase copper transporting beta)
- STEAP4 (STEAP4 metalloreductase)
- APC (APC regulator of Wnt signaling pathway)
- ADAM9 (ADAM metallopeptidase domain 9)
- SLC31A1 (solute carrier family 31 member 1)
